# epithelial cell proliferation involved in prostatic bud elongation (GO:0060517)

Organism: Rattus norvegicus
Source: miEAA, GO Annotations indirect mature

microRNAs (1):
rno-miR-101a-3p
